# CHM

Organism: Homo sapiens
Source: miEAA, miRTarBase mature

microRNAs (3):
hsa-miR-192-5p, hsa-miR-215-5p, hsa-miR-26b-5p
